P-type ion transporter activity
Canis lupus familiaris, Gene Ontology annotations

Enables the transfer of a solute or solutes from one side of a membrane to the other according to the reaction: ATP + H2O = ADP + phosphate, to directly drive the transport of ions across a membrane. The reaction is characterized by the transient formation of a high-energy aspartyl-phosphoryl-enzyme intermediate.

Identifier: GO:0015662
Synonyms: ATPase activity, coupled to transmembrane movement of ions, phosphorylative mechanism; P-type ATPase activity
Parent terms: is a P-type transmembrane transporter activity
Child terms with annotated genes: P-type calcium transporter activity (9); P-type proton-exporting transporter activity (2); P-type sodium transporter activity (6); P-type potassium transmembrane transporter activity (6); P-type monovalent copper transporter activity (2)
Aspect: molecular function
Evidence codes: IEA electronic annotation

Genes annotated directly: enables, IEA (5):
- ATP13A1 (ATPase 13A1)
- ATP13A2 (ATPase cation transporting 13A2)
- ATP13A3 (ATPase 13A3)
- ATP13A4 (ATPase 13A4)
- ATP13A5 (ATPase 13A5)

Further genes annotated to more specific terms (17):
- ATP12A (ATPase H+/K+ transporting non-gastric alpha2 subunit)
- ATP1A1 (ATPase Na+/K+ transporting subunit alpha 1)
- ATP1A2 (ATPase Na+/K+ transporting subunit alpha 2)
- ATP1A3 (ATPase Na+/K+ transporting subunit alpha 3)
- ATP1B1 (ATPase Na+/K+ transporting subunit beta 1)
- ATP2A1 (ATPase sarcoplasmic/endoplasmic reticulum Ca2+ transporting 1)
- ATP2A2 (ATPase sarcoplasmic/endoplasmic reticulum Ca2+ transporting 2)
- ATP2A3 (ATPase sarcoplasmic/endoplasmic reticulum Ca2+ transporting 3)
- ATP2B1 (ATPase plasma membrane Ca2+ transporting 1)
- ATP2B2 (ATPase plasma membrane Ca2+ transporting 2)
- ATP2B3 (ATPase plasma membrane Ca2+ transporting 3)
- ATP2B4 (ATPase plasma membrane Ca2+ transporting 4)
- ATP2C1 (ATPase secretory pathway Ca2+ transporting 1)
- ATP2C2 (ATPase secretory pathway Ca2+ transporting 2)
- ATP4A (ATPase H+/K+ transporting subunit alpha)
- ATP7A (ATPase copper transporting alpha)
- ATP7B (ATPase copper transporting beta)
